Organism: Homo sapiens
Source: Gene Ontology annotations
Aspect: molecular function
Evidence codes: IBA biological aspect of ancestor; IC inferred by curator; IDA direct assay; IEA electronic annotation; IMP mutant phenotype; ISS sequence or structural similarity; NAS non-traceable author statement; TAS traceable author statement

Genes annotated directly (15):
- CD36 (CD36 molecule (CD36 blood group)): enables, IMP PMID:10772654; TAS PMID:9568716; IBA; IEA
- CXCL16 (C-X-C motif chemokine ligand 16): enables, IEA; ISS; IBA
- LDLR: enables, TAS PMID:20005821; IC PMID:22848640; TAS PMID:2777800; IDA PMID:6091915; 4 more
- LRP1 (LDL receptor related protein 1): enables, TAS PMID:20005821; TAS; IEA
- LRP10 (LDL receptor related protein 10): enables, IBA; IEA
- LRP12 (LDL receptor related protein 12): enables, NAS PMID:12809483
- LRP1B (LDL receptor related protein 1B): enables, IBA
- LRP2 (LDL receptor related protein 2): enables, TAS; IEA
- LRP6 (LDL receptor related protein 6): enables, IDA PMID:16263759
- LRP8 (LDL receptor related protein 8): enables, TAS PMID:20005821; TAS; IEA
- OLR1: enables, IBA
- SORL1 (sortilin related receptor 1): enables, TAS PMID:20005821
- STAB1 (stabilin 1): enables, IDA PMID:12077138; IEA
- STAB2 (stabilin 2): enables, IDA PMID:12077138; IBA; IEA
- VLDLR: enables, TAS PMID:10380922; IEA

Complexes and other annotated entities (1):
- Prolow-density lipoprotein receptor-related protein 1 complex: enables, IDA PMID:26005850

GO term: low-density lipoprotein particle receptor activity
Combining with a low-density lipoprotein particle and delivering the low-density lipoprotein particle into the cell via endocytosis.
Identifier: GO:0005041
Synonyms: LDL receptor; LDLR activity
Parent terms: is a lipoprotein particle receptor activity
